abnormal presphenoid synchondrosis
Mus musculus, Mouse Genome Informatics, Mammalian Phenotype annotations of single-gene genotypes

any anomaly in the development of the cartilaginous joint (growth center) between the presphenoid and basisphenoid bones of the skull base

Identifier: MP:0030447
Synonyms: abnormal intersphenoid synchondrosis; abnormal intersphenoidal synchondrosis; abnormal pre-sphenoid synchondrosis; abnormal presphenoidal synchondrosis; abnormal PSS
Parent terms: is a abnormal cranial synchondrosis

Genes whose perturbation gives this phenotype (1):
- Arl6 (ADP-ribosylation factor-like 6): Arl6<tm2Vcs>/Arl6<tm2Vcs> PMID:27170093
